Organism: Homo sapiens
Source: Gene Ontology annotations
Aspect: biological process
Evidence codes: IDA direct assay

Genes annotated directly (1):
- SLC30A2 (solute carrier family 30 member 2): involved in, IDA PMID:19496757

GO term: zinc ion import into secretory vesicle
The directed import of zinc(2+) from the cytosol, across an organelle membrane, into a secretory vesicle.
Identifier: GO:0140914
Parent terms: is a zinc ion import into organelle
Child terms with annotated genes: zinc ion import into zymogen granule (1)
